Organism: Homo sapiens
Source: Gene Ontology annotations
Aspect: biological process
Evidence codes: IDA direct assay; IEA electronic annotation; ISS sequence or structural similarity

Genes annotated directly (5):
- TGFBR3 (transforming growth factor beta receptor 3): involved in, ISS
- TGFB2 (transforming growth factor beta 2): involved in, IDA PMID:15896309
- NDRG4 (NDRG family member 4): acts upstream of or within, ISS
- BMP10 (bone morphogenetic protein 10): involved in, ISS; IEA
- DIPK2A (divergent protein kinase domain 2A): involved in, IDA PMID:23784961

Genes annotated directly: involved in, IEA (5):
KRAS NOTCH1 FES SKI ABL1

GO term: cardiac muscle cell proliferation
The expansion of a cardiac muscle cell population by cell division.
Identifier: GO:0060038
Synonyms: cardiac myocyte proliferation; heart muscle cell proliferation
Parent terms: is a striated muscle cell proliferation; part of cardiac muscle tissue growth
